Organism: Canis lupus familiaris
Source: Gene Ontology annotations
Aspect: biological process
Evidence codes: IEA electronic annotation

Genes annotated directly (1):
- TGFB2 (transforming growth factor beta 2): involved in, IEA

GO term: regulation of timing of catagen
Any process that modulates the frequency, rate or extent of timing of catagen, the regression phase of the hair cycle.
Identifier: GO:0051794
Parent terms: is a regulation of hair follicle maturation
Regulates: regulates catagen
Child terms with annotated genes: positive regulation of timing of catagen (1)
